PD091239
Homo sapiens, Probes & Drugs

Targets (4):
- OPRL1 (opioid related nociceptin receptor 1): cellular pActivity 8.64
- OPRK1 (opioid receptor kappa 1): cellular pActivity 7.82
- OPRM1 (opioid receptor mu 1): cellular pActivity 7.43
- OPRD1 (opioid receptor delta 1): cellular pActivity 6.27
